vocalization behavior
Macaca mulatta, Gene Ontology annotations

The behavior in which an organism produces sounds by a mechanism involving its respiratory system.

Identifier: GO:0071625
Synonyms: vocalisation behaviour
Parent terms: is a behavior
Child terms with annotated genes: learned vocalization behavior (2)
Aspect: biological process
Evidence codes: IBA biological aspect of ancestor; IEA electronic annotation

Genes annotated directly (1):
- FOXP2 (forkhead box P2): involved in, IEA; IBA

Genes annotated directly: involved in, IEA (12):
CNTNAP2, DLG4, MYH14, NLGN3, NLGN4X, NRXN1, NRXN2, NRXN3, SHANK1, SHANK2, SHANK3, SRPX2

Further genes annotated to more specific terms (2):
NEUROG1, TIFAB
